CFPAC1 PANCREAS TenPx13
Homo sapiens, Enrichr library CCLE Proteomics 2020

Set type: proteins with high abundance in a cell line or tissue by mass spectrometry
Resource: https://portals.broadinstitute.org/ccle

Genes (577):
ABCC8, ABCD4, ACBD4, ACE, ACOT4, ACP5, ACSL5, ACTN3, ADAM19, ADAM28, ADAM8, ADAM9, ADAMTSL1, ADGRF1, ADGRF5, ADH1C, ADPRS, AGO1, AGPAT3, AGR3, AK4, AKR7A3, ALDH1A3, ALPK2, ANKS3,
ANO1, ANTXR2, ANXA10, APLP2, APOL1, APOL2, AQP5, ARAP2, ARB2A, AREL1, ARHGAP26, ARHGEF38, ARL4C, ARMCX2, ARRDC3, ASPH, ATAD1, ATP2C2, ATXN7L1, AXL, B2M, B3GALT5, B4GALT4, BACH1, BCL2L15,
BICC1, BPIFB1, BRWD3, BSCL2, BSDC1, BTN3A1, BTN3A2, C15orf61, CAPN13, CBX6, CC2D2A, CCDC175, CCDC61, CCDC88C, CCPG1, CCRL2, CCSER1, CD38, CD40, CD47, CDH2, CDHR2, CENPW, CES3, CFAP58,
CFB, CFH, CGNL1, CGRRF1, CHD2, CHIC2, CHST2, CHSY3, CIB1, CISD2, CLASRP, CLDN2, CLDN3, CLEC3B, CMPK1, CMTM7, CMTR1, COL4A2, COQ4, COX15, COXFA4L3, CPNE7, CRYZ, CSGALNACT1, CST4,
CST5, CT45A5, CTAG1A, CTBP1, CTSO, CTSZ, CWF19L1, CXCL5, CYB5R3, CYBA, CYP24A1, CYP27A1, CYP2J2, CYP4V2, DAGLA, DBX1, DCBLD2, DCLRE1C, DDX1, DDX52, DDX60, DDX60L, DEMA1, DES, DET1,
DHRS4, DHRS9, DHRSX, DHX58, DIP2C, DMAC1, DMBT1, DMTF1, DNAH12, DNAJB14, DNAJC15, DTX2, DVL1, EFCAB14, EHF, ELFN2, ELK4, ELOVL1, ELOVL7, ENC1, EPHX4, EPS8L3, EPSTI1, ERAP1, ERCC8,
ERG28, ERGIC2, ERGIC3, ERLEC1, ERLIN1, ERO1A, ETV1, EYA4, F2R, F2RL1, FA2H, FABP2, FADS2, FAM110C, FAM3C, FAN1, FBXL20, FBXO10, FBXO22, FBXO38, FCGBP, FCGRT, FDFT1, FGFR1OP2, FHOD3,
FKTN, FOXRED1, FRMPD3, FSBP, FSTL1, FUT1, FUT4, FUT8, FYRD1, GALNT2, GALNT5, GALNT8, GANC, GBP2, GBP3, GBP4, GCC2, GCNT3, GIMAP1, GOLGA7B, GOSR1, GPAM, GPAT3, GPR39, GPX2,
GRAMD1B, GRAMD1C, GRB14, GRM5, GSDMB, GSTT1, GTF2B, GUCD1, GUCY1A1, HACD3, HBEGF, HDGFL3, HERC6, HIPK3, HKDC1, HLA-A, HLA-C, HLA-DOA, HLA-E, HLA-G, HMGA1, HNF1A, HOXB6, HPCA, HPN,
HS6ST2, HSD17B11, HSD17B8, ICAM2, IDUA, IER5, IFI27L2, IFI44, IFI44L, IFI6, IFITM2, IGFBP4, IGFBP7, IL4R, IMMP2L, INF2, IQCN, IRAK3, IRF1, IRF8, IRX2, ITGA6, ITGBL1, ITPKA, ITPRID2,
JRKL, JSRP1, KBTBD4, KCNK1, KIAA0319L, KIF13B, KLHDC7A, KLHL12, KLHL15, KLK10, KLK11, KRCC1, KYAT1, LAMB4, LAP3, LAT, LCA5, LCK, LIF, LIFR, LIPH, LPCAT4, LRP10, LRP5, LRP8,
LRR1, LRRC41, LRRN1, LSAMP, LTBP2, LY75, LYPD1, LYSMD3, LYZ, MAB21L4, MACF1, MAFF, MANBAL, MAP3K5, MBTPS2, MCOLN3, MCUB, MDK, MELTF, METTL14, METTL3, MIA2, MICU1, MIDN, MIGA1,
MISO1, MLEC, MMAA, MMP2, MMP7, MOB3C, MOSPD3, MR1, MSANTD2, MSMO1, MTERF4, MTFP1, MUC20, MUC21, MUC4, MUC5AC, MX2, MXRA8, MYOC, MYRF, NAP1L5, NAPSA, NDRG4, NECTIN3, NEFH,
NET1, NHERF2, NHS, NICOL1, NIN, NIPA1, NIPAL3, NOSIP, NOXA1, NPTXR, NR1D1, NRSN2, NTHL1, NUDT4, NYNRIN, OAS1, OCIAD1, ORMDL2, OTOA, OTX2, P4HA1, PADI1, PAPOLA, PAPSS1, PAQR7,
PARP16, PCDH19, PCDHB13, PCDHGB5, PCP4L1, PDC, PDGFD, PDZD11, PDZD8, PDZK1IP1, PEAR1, PECR, PENK, PGRMC2, PHF1, PIAS1, PIGA, PIGS, PIGT, PIWIL2, PLAAT3, PLAU, PLCH1, PLCXD3, PLEKHA4,
PLK2, PML, POC1B, POLL, PPARG, PPM1K, PPWD1, PROM1, PROSER3, PRPH, PRSS22, PSMB10, PSMB9, PTK6, PTPMT1, PTPRH, PTTG1IP, PUS7L, RAB43, RAB7B, RAB8B, RAC2, RB1, RBPMS, RDH11,
RFC3, RFFL, RFX2, RGP1, RGS14, RHBDD1, RHBDL2, RHPN1, RMDN3, RNF213, RPS4Y1, RPS6KA5, RTN4, RTRAF, RXYLT1, SAMD9L, SC5D, SCFD2, SDR16C5, SEC11A, SEC62, SELENOF, SELENOS, SELENOT, SEMA3A,
SEMA4B, SERPINA1, SERPINA2, SERPINA5, SERPINB9, SERPING1, SESTD1, SETD6, SETD9, SFI1, SFTPD, SFXN3, SGMS2, SGPP2, SH3TC1, SHISA2, SIGLEC10, SIPA1L3, SKIL, SLC12A2, SLC14A1, SLC15A2, SLC15A4, SLC16A7, SLC1A1,
SLC25A28, SLC2A10, SLC2A13, SLC30A9, SLC35B2, SLC35F5, SLC35G2, SLC37A4, SLC39A4, SLC4A4, SLC52A3, SLC6A14, SLC9A7, SLFN11, SLIT1, SLMAP, SMAD3, SMIM19, SMPD3, SNAPC1, SNRPB2, SNX25, SOWAHB, SOX17, SP100,
SP140L, SPATA20, SPATS2L, SPCS1, SPCS2, SPCS3, SPRR1A, SPTLC2, SQOR, SRBD1, SRP14, SRPX2, STEAP2, STK35, STOML1, STRN3, SUMO1, SYNJ2BP, TAP1, TAPBP, TBXAS1, TC2N, TCEA2, TCEAL8, TCN1,
TDRD1, TEC, TFB1M, TGFA, TGFB1, TGFB2, TGM5, THAP4, THEMIS2, TLR3, TM2D1, TM9SF3, TMC4, TMC5, TMC6, TMCC3, TMCO6, TMED10, TMED2, TMED9, TMEM101, TMEM106A, TMEM129, TMEM14C, TMEM163,
TMEM175, TMEM54, TMEM92, TMPRSS4, TNFRSF10C, TOR4A, TPPP3, TREX1, TRIB1, TRIM8, TRPC6, TRPV2, TRPV4, TRUB1, TSPAN3, TSPO, TTC3, TUBD1, TXNIP, UBE2J2, UBXN4, UGT8, UNC93B1, UPK3B, USH2A,
USP18, USP37, USP46, VAMP5, VEZT, VILL, VIM, VMP1, VPS9D1, VRK1, VWDE, WFDC2, WHR1, WNT10A, WNT5B, WNT7A, XRCC5, XRCC6, ZC3H7B, ZCCHC4, ZFPM2, ZFYVE27, ZNF22, ZNF268, ZNF273,
ZNF467, ZNF653
